GO term: sperm individualization complex
Species: Drosophila melanogaster
Database: Gene Ontology annotations
Description: A cellular structure that includes cytoskeletal components and part of the cell membrane. Forms at the nuclear end of a male germline syncytium, or cyst, and translocates the over the length of the syncytium in the course of sperm individualization. Each complex contains an array of 64 investment cones, one per nucleus, that move synchronously along the spermatogenic cyst.
Identifier: GO:0070864
Parent terms: is a cellular anatomical structure
Child terms with annotated genes: investment cone (6)
Aspect: cellular component
Evidence codes: IDA direct assay; IMP mutant phenotype

Genes annotated directly (9):
- PI31 (Proteasome inhibitor 31 kDa): is active in, IDA PMID:21529711
- CG9222 (uncharacterized protein): is active in, IDA PMID:40335644
- jar (jaguar): located in, IDA PMID:12432073
- Lasp (lasp): part of, IDA PMID:18655828
- shi (shibire): located in, IDA PMID:12432073
- Cortactin (cortactin): located in, IDA PMID:12432073
- Rsbp15 (Radial spoke binding protein 15): part of, IDA PMID:31281031
- gish (gilgamesh): part of, IMP PMID:19269340
- gudu (gudu): is active in, IDA PMID:40335644

Further genes annotated to more specific terms (5):
- Acam (Androcam)
- eIF3m (eukaryotic translation initiation factor 3 subunit m)
- Pif1A (PFTAIRE-interacting factor 1A)
- Tm1 (Tropomyosin 1)
- yuri (yuri gagarin)
